Organism: Mus musculus
Source: MSigDB 2026.2.Mm, Mammalian Phenotype Ontology

Members (163):
Apoe, Arhgdib, Arhgef1, Arhgef6, Bank1, Bcl10, Bcl2, Bcl2l11, Bcl3, Bcl6, Birc3, Blnk, Btk, Btla, Bub1b, Card11, Ccnd3, Ccr7, Cd19, Cd209d, Cd22, Cd300c2, Cd59a, Cd6, Cd72,
Cd74, Cd79a, Cd79b, Cd80, Cd81, Chrnb2, Clec4a2, Clec4d, Cmah, Cr2, Dapp1, Dclre1c, Dok1, Dok3, Dtx1, Dusp22, Elf4, Ercc1, Ets1, Fas, Fasl, Fcer2a, Fli1, Gabpb2, Gapt,
Gimap5, Gpr132, Hrh1, Id3, Igha, Ighm, Ikzf1, Ikzf3, Il12rb2, Il2, Il2rb, Il5ra, Il6, Irak4, Irf2, Irf4, Itfg2, Lat, Lgals9, Lig4, Ly86, Ly96, Lyn, Mag, Magt1,
Map3k14, Mark2, Mavs, Mfng, Mtor, Myc, Myd88, Ncoa3, Nfkb1, Nfkb2, Nfkbia, Nfkbid, Niban3, Nr4a1, Orai1, Otud7b, Parp14, Pawr, Pdcd1, Peli1, Pfdn1, Pgap3, Pik3ap1, Pik3cd, Pik3r1,
Pirb, Pkn1, Plcg2, Plcl2, Pnp, Polm, Pou2af1, Pparg, Ppm1d, Prkcb, Prkcd, Prkdc, Ptpn22, Ptprc, Ptprcap, Rarres1, Rassf5, Rel, Rela, Relb, Rhog, Rragc, Rras2, S1pr2, Samsn1,
Sema4d, Sfn, Sh2b3, Sh3bp2, Skap2, Slpi, Smad3, Smad7, Spib, Sppl2a, Spta1, St6galnac2, Stat6, Syk, Tank, Tent5c, Terc, Ticam1, Tirap, Tlr4, Tlr7, Tlr9, Tnfaip8l2, Tnfrsf13b, Tnfrsf13c,
Tnfrsf21, Tnip1, Traf5, Traf6, Tyrobp, Ube2n, Unc93b1, Vav1, Vav2, Wipf1, Zeb1, Zfp574, Zfyve16

Gene set: MP_ABNORMAL_B_CELL_ACTIVATION
any anomaly in the normal change in morphology and behavior of a mature or immature B cell during an immune response, resulting from exposure to a mitogen, cytokine, chemokine, cellular ligand, or an antigen for which it is specific
Exact source: MP:0008217
